GO term: DNA replication-dependent chromatin assembly
Species: Saccharomyces cerevisiae S288C
Database: Gene Ontology annotations
Description: The formation of nucleosomes on newly synthesized DNA, coupled to strand elongation.
Identifier: GO:0006335
Parent terms: is a chromatin organization
Aspect: biological process
Evidence codes: IBA biological aspect of ancestor; IDA direct assay; IEA electronic annotation; IGI genetic interaction; IMP mutant phenotype; NAS non-traceable author statement

Genes annotated directly (12):
- ASF1 (nucleosome assembly factor ASF1): involved in, IDA PMID:11412995; IDA PMID:21256037; IBA
- CAC2 (Cac2p): involved in, IDA PMID:30239791; IDA PMID:9030687; IMP PMID:9030687; IEA
- EAF3 (Eaf3p): involved in, IMP PMID:24843044
- EAF5 (Eaf5p): involved in, IMP PMID:24843044
- EAF7 (Eaf7p): involved in, IMP PMID:24843044
- MSI1 (Msi1p): involved in, IDA PMID:30239791; IDA PMID:9030687
- POB3 (FACT complex subunit POB3): involved in, NAS PMID:12952948
- RLF2 (Rlf2p): involved in, IDA PMID:30239791; IDA PMID:9030687; IMP PMID:9030688; IBA
- RTT106 (Rtt106p): involved in, IGI with RLF2 PMID:18662540
- RTT109 (H3 histone acetyltransferase RTT109): involved in, IDA PMID:19172748; IDA PMID:21256037
- SPT16 (chromatin-remodeling protein SPT16): involved in, NAS PMID:12952948
- VPS75 (Vps75p): involved in, IDA PMID:19172748; IMP PMID:21256037

Complexes and other annotated entities (3):
- Chromatin assembly factor 1 complex: involved in, IDA PMID:30239791
- EAF5-7-3 nucleosome disassembly/reassembly complex: involved in, IMP PMID:24843044
- FACT complex: involved in, NAS PMID:12952948
